Organism: Rattus norvegicus
Source: Alliance of Genome Resources disease annotations
Evidence codes: IEA electronic annotation

Associated genes (1):
- Col4a3 (collagen type IV alpha 3 chain): implicated via orthology, IEA based on COL4A3 (Hsa)

Disease: Alport syndrome 3B
An Alport syndrome that is characterized by glomerular basement membrane abnormalities and that has material basis in homozygous or compound heterozygous mutation in the COL4A3 gene on chromosome 2q36. Sensorineural hearing loss and ocular manifestations may be present.
Identifier: DOID:0051080
Synonyms: Alport syndrome 3B, autosomal recessive; ATS3B
Parent terms: is a autosomal recessive disease; is a Alport syndrome
